polyprenol biosynthetic process
Pseudomonas aeruginosa PAO1, Gene Ontology annotations

The chemical reactions and pathways resulting in the formation of polyprenols, prenols with more than 4 isoprenoid residues, which may be all-trans, or a mixture of cis and trans.

Identifier: GO:0016094
Synonyms: polyprenol anabolism; polyprenol biosynthesis; polyprenol formation; polyprenol synthesis
Parent terms: is a isoprenoid biosynthetic process; is a polyprenol metabolic process; is a alcohol biosynthetic process
Aspect: biological process
Evidence codes: IBA biological aspect of ancestor

Genes annotated directly (1):
- uppS (ditrans,polycis-undecaprenyl-diphosphate synthase): involved in, IBA
